GOBP_ORGANELLE_TRANSPORT_ALONG_MICROTUBULE
Homo sapiens, MSigDB 2026.2.Hs, GO biological process

organelle transport along microtubule

Exact source: GO:0072384

Members (94):
- ACTR10 (actin related protein 10)
- ACTR1A (actin related protein 1A)
- ACTR1B (actin related protein 1B)
- AP3B1 (adaptor related protein complex 3 subunit beta 1)
- AP3B2 (adaptor related protein complex 3 subunit beta 2)
- AP3D1 (adaptor related protein complex 3 subunit delta 1)
- AP3M1 (adaptor related protein complex 3 subunit mu 1)
- AP3M2 (adaptor related protein complex 3 subunit mu 2)
- AP3S1 (adaptor related protein complex 3 subunit sigma 1)
- AP3S2 (adaptor related protein complex 3 subunit sigma 2)
- ARHGAP21 (Rho GTPase activating protein 21)
- ARMC10 (armadillo repeat containing 10)
- ARMCX1 (armadillo repeat containing X-linked 1)
- ARMCX2 (armadillo repeat containing X-linked 2)
- ARMCX3 (armadillo repeat containing X-linked 3)
- ARMCX6 (armadillo repeat containing X-linked 6)
- BICD1 (BICD cargo adaptor 1)
- BICD2 (BICD cargo adaptor 2)
- BICDL1 (BICD family like cargo adaptor 1)
- BICDL2 (BICD family like cargo adaptor 2)
- BLOC1S1 (biogenesis of lysosomal organelles complex 1 subunit 1)
- BLOC1S2 (biogenesis of lysosomal organelles complex 1 subunit 2)
- BLOC1S3 (biogenesis of lysosomal organelles complex 1 subunit 3)
- BLOC1S4 (biogenesis of lysosomal organelles complex 1 subunit 4)
- BLOC1S5 (biogenesis of lysosomal organelles complex 1 subunit 5)
- BLOC1S6 (biogenesis of lysosomal organelles complex 1 subunit 6)
- BORCS5 (BLOC-1 related complex subunit 5)
- BORCS6 (BLOC-1 related complex subunit 6)
- BORCS7 (BLOC-1 related complex subunit 7)
- BORCS8 (BLOC-1 related complex subunit 8)
- CDC42 (cell division cycle 42)
- CDR2L (cerebellar degeneration related protein 2 like)
- CLN3 (CLN3 lysosomal/endosomal transmembrane protein, battenin)
- COPG1 (coat protein complex I subunit gamma 1)
- DCTN2 (dynactin subunit 2)
- DTNBP1 (dystrobrevin binding protein 1)
- DYNC1I1 (dynein cytoplasmic 1 intermediate chain 1)
- FEZ1 (fasciculation and elongation protein zeta 1)
- FYCO1 (FYVE and coiled-coil domain autophagy adaptor 1)
- HAP1 (huntingtin associated protein 1)
- HDAC6 (histone deacetylase 6)
- HIF1A (hypoxia inducible factor 1 subunit alpha)
- HSBP1 (heat shock factor binding protein 1)
- HTT (huntingtin)
- KIF13A (kinesin family member 13A)
- KIF16B (kinesin family member 16B)
- KIF1A (kinesin family member 1A)
- KIF1B (kinesin family member 1B)
- KIF1C (kinesin family member 1C)
- KIF28P (kinesin family member 28, pseudogene)
- KIF3A (kinesin family member 3A)
- KIF3B (kinesin family member 3B)
- KIF5A (kinesin family member 5A)
- KIF5B (kinesin family member 5B)
- KIF5C (kinesin family member 5C)
- KIFAP3 (kinesin associated protein 3)
- KIFBP (kinesin family binding protein)
- KIFC2 (kinesin family member C2)
- KXD1 (KxDL motif containing 1)
- LAMP1 (lysosome associated membrane protein 1)
- LRPPRC (leucine rich pentatricopeptide repeat containing)
- MAP1S (microtubule associated protein 1S)
- MAP2 (microtubule associated protein 2)
- MAP2K1 (mitogen-activated protein kinase kinase 1)
- MAPT (microtubule associated protein tau)
- MGARP (mitochondria localized glutamic acid rich protein)
- MREG (melanoregulin)
- NDE1 (nudE neurodevelopment protein 1)
- NDEL1 (nudE neurodevelopment protein 1 like 1)
- NEFH (neurofilament heavy chain)
- NEFL (neurofilament light chain)
- OPA1 (OPA1 mitochondrial dynamin like GTPase)
- PAFAH1B1 (platelet activating factor acetylhydrolase 1b regulatory subunit 1)
- PEX14 (peroxisomal biogenesis factor 14)
- RAB1A (RAB1A, member RAS oncogene family)
- RAB6A (RAB6A, member RAS oncogene family)
- RHOT1 (ras homolog family member T1)
- RHOT2 (ras homolog family member T2)
- SNAPIN (SNAP associated protein)
- SPAST (spastin)
- STK11 (serine/threonine kinase 11)
- SUN1 (Sad1 and UNC84 domain containing 1)
- SUN2 (Sad1 and UNC84 domain containing 2)
- SYBU (syntabulin)
- TMEM201 (transmembrane protein 201)
- TRAK1 (trafficking kinesin protein 1)
- TRAK2 (trafficking kinesin protein 2)
- TRIM46 (tripartite motif containing 46)
- TRIM58 (tripartite motif containing 58)
- TUBA1A (tubulin alpha 1a)
- UBB (ubiquitin B)
- UXT (ubiquitously expressed prefoldin like chaperone)
- VAMP7 (vesicle associated membrane protein 7)
- WASF1 (WASP family member 1)
